Organism: Candida albicans SC5314
Source: Candida Genome Database phenotype annotations

Genes whose perturbation gives this phenotype (1):
- ATO5 (Ato5p): null, homozygous diploid, classical genetics PMID:26351284

Phenotype: small molecule transport: decreased (ammonia)
Parent terms: is a small molecule transport: decreased
